Organism: Homo sapiens
Source: Enrichr library Rummagene transcription factors
Set type: gene sets mined from supplementary tables of open-access papers
Resource: https://rummagene.com/

Genes (32):
- SKIC2 (SKI2 subunit of superkiller complex)
- SLC22A7 (solute carrier family 22 member 7)
- SLC2A2 (solute carrier family 2 member 2)
- SLC4A2 (solute carrier family 4 member 2)
- SLC9A1 (solute carrier family 9 member A1)
- SMC1A (structural maintenance of chromosomes 1A)
- SON (SON DNA and RNA binding protein)
- SPEN (spen family transcriptional repressor)
- SRRM1 (serine and arginine repetitive matrix 1)
- STRC (stereocilin)
- STRCP1 (stereocilin pseudogene 1)
- SV2B (synaptic vesicle glycoprotein 2B)
- SYT12 (synaptotagmin 12)
- TAOK2 (TAO kinase 2)
- TEKT4 (tektin 4)
- TGFBI (transforming growth factor beta induced)
- TJP1 (tight junction protein 1)
- TMEM8B (transmembrane protein 8B)
- TNRC6B (trinucleotide repeat containing adaptor 6B)
- TPM2 (tropomyosin 2)
- TRIM46 (tripartite motif containing 46)
- TSR1 (TSR1 ribosome maturation factor)
- TULP3 (TUB like protein 3)
- TUT7 (terminal uridylyl transferase 7)
- UBR5 (ubiquitin protein ligase E3 component n-recognin 5)
- USP35 (ubiquitin specific peptidase 35)
- VIL1 (villin 1)
- WDR33 (WD repeat domain 33)
- WFS1 (wolframin ER transmembrane glycoprotein)
- XPO1 (exportin 1)
- ZMIZ2 (zinc finger MIZ-type containing 2)
- ZNF423 (zinc finger protein 423)

Set: PMC9810646-41598 2022 27273 MOESM1 ESM.docx-1-ZSCAN30 ZSCAN30
Study: PMC9810646
